Organism: Pseudomonas aeruginosa PAO1
Source: Gene Ontology annotations
Aspect: molecular function
Evidence codes: IBA biological aspect of ancestor

Genes annotated directly (1):
- arsB (arsenite-antimonite efflux pump ArsB): enables, IBA

GO term: arsenite secondary active transmembrane transporter activity
Enables the transfer of arsenite from one side of a membrane to the other, up its concentration gradient. The transporter binds the solute and undergoes a series of conformational changes. Transport works equally well in either direction and is driven by a chemiosmotic source of energy. Secondary active transporters include symporters and antiporters.
Identifier: GO:0008490
Parent terms: is a arsenite transmembrane transporter activity; is a secondary active transmembrane transporter activity
